Organism: Homo sapiens
Source: Enrichr library Jensen COMPARTMENTS
Set type: proteins located in a subcellular compartment
Resource: http://compartments.jensenlab.org/

Genes (68):
SETBP1, CD4, IL10RA, ITGAX, FCGR3B, SLC4A1, C3, GLYR1, FCGR2B, ITGAE, TFRC, CD22, HLA-DMA, SDC1, FCER2, FCGR2A, CCR3, CD79B, CD5, CD72, CD40, CD69, LYVE1, IL4, FCGR1A,
IL27RA, ENTPD1, AICDA, TRIAP1, CD27, CTNNA1, IGLL5, GRB2, GFRA1, CR2, TNFRSF4, SEPTIN4, ITGB7, CD38, ZDHHC23, SLC3A2, FCRLA, SIGLEC12, IL21, SNORA2C, CD40LG, RGS1, IL2, CD8A, SPN,
FCRL5, LPO, CXCR5, CD19, GBA1, CD79A, CD8B, CD7, TNFRSF13B, MLN, PTPRC, CD2, LMOD1, MME, FCGR3A, CR1, ID3, DDX41

Set: IgG B cell receptor complex
